GO term: cholesterol sulfotransferase activity
Species: Rattus norvegicus
Database: Gene Ontology annotations
Description: Catalysis of the reaction: 3'-phosphoadenylyl sulfate + cholesterol = adenosine 3',5'-bisphosphate + cholesterol sulfate + H+.
Identifier: GO:0051922
Parent terms: is a alcohol sulfotransferase activity
Aspect: molecular function
Evidence codes: EXP inferred from experiment; IEA electronic annotation; ISO sequence orthology

Genes annotated directly (1):
- Sult2b1 (sulfotransferase family 2B member 1): enables, EXP PMID:16368200; IEA; ISO

Genes annotated directly: enables, IEA (6):
- LOC120093086 (sulfotransferase 1C2-like)
- LOC134480322 (sulfotransferase 1C2A-like)
- LOC134480324 (sulfotransferase 1C2A-like)
- Sult1c2 (sulfotransferase family 1C member 2)
- Sult1c2a (sulfotransferase family 1C member 2A)
- Sult1c2al1 (sulfotransferase family 1C member 2A like 1)
